Organism: Homo sapiens
Source: Harmonizome dataset DisGeNET Gene-Disease Associations
Set type: disease
Association: gene-disease associations curated from genetic association studies
Measurement: genetic association by data aggregation from genome-wide association and other genetic association studies

Genes (33):
- AFP (alpha fetoprotein)
- AIMP1 (aminoacyl tRNA synthetase complex interacting multifunctional protein 1)
- AMH (anti-Mullerian hormone)
- CAPN1 (calpain 1)
- CAPN2 (calpain 2)
- CAPN3 (calpain 3)
- CDT1 (chromatin licensing and DNA replication factor 1)
- GJA1 (gap junction protein alpha 1)
- GJA3 (gap junction protein alpha 3)
- GJC2 (gap junction protein gamma 2)
- GPM6B (glycoprotein M6B)
- HSPD1 (heat shock protein family D (Hsp60) member 1)
- HYCC1 (hyccin PI4KA lipid kinase complex subunit 1)
- IFT122 (intraflagellar transport 122)
- L1CAM (L1 cell adhesion molecule)
- LMNB1 (lamin B1)
- MAG (myelin associated glycoprotein)
- MBP (myelin basic protein)
- MSH3 (mutS homolog 3)
- PDXP (pyridoxal phosphatase)
- PLP1 (proteolipid protein 1)
- PMP22 (peripheral myelin protein 22)
- POLR3A (RNA polymerase III subunit A)
- PRDX5 (peroxiredoxin 5)
- PTHLH (parathyroid hormone like hormone)
- RARS1 (arginyl-tRNA synthetase 1)
- RNF6 (ring finger protein 6)
- SLC16A2 (solute carrier family 16 member 2)
- SOX10 (SRY-box transcription factor 10)
- TBPL1 (TATA-box binding protein like 1)
- TUBB4A (tubulin beta 4A class IVa)
- TYRP1 (tyrosinase related protein 1)
- VEGFD (vascular endothelial growth factor D)

Set: Pelizaeus-Merzbacher Disease
OMIM mapping confirmed by DO. [SN]. (Human Disease Ontology, DOID_3210)
Link: https://www.disgenet.org/browser/0/1/0/C0751915
